GO term: L-2-aminoadipate:2-oxoglutarate transaminase activity
Species: Mus musculus
Database: Gene Ontology annotations
Description: Catalysis of the reaction: L-2-aminoadipate + 2-oxoglutarate = 2-oxoadipate + L-glutamate.
Identifier: GO:0047536
Synonyms: 2-aminoadipate aminotransferase activity; 2-aminoadipate transaminase activity
Parent terms: is a transaminase activity
Aspect: molecular function
Evidence codes: IDA direct assay; IEA electronic annotation; ISO sequence orthology; ISS sequence or structural similarity

Genes annotated directly (1):
- Aadat (aminoadipate aminotransferase): enables, IDA PMID:20923787; IEA; ISS; ISO; 3 more
